# MP:0009542 decreased thymocyte apoptosis

Organism: Mus musculus
Source: Enrichr library MGI Mammalian Phenotype 2017
Set type: genes associated with a phenotype

Genes (14):
- Perp (PERP, TP53 apoptosis effector)
- THUMPD3-AS1
- Ets1 (Ets proto-oncogene 1, transcription factor)
- Klf13 (Kruppel-like transcription factor 13)
- Bcl2l11 (BCL2 like 11)
- Ndrg1 (N-myc downstream regulated gene 1)
- Lcn2 (lipocalin 2)
- Mdm2 (MDM2 proto-oncogene)
- Dtx1 (deltex 1, E3 ubiquitin ligase)
- Cd247 (CD247 antigen)
- Mdm4 (MDM4 regulator of p53)
- Tmem109 (transmembrane protein 109)
- Prkdc (protein kinase, DNA activated, catalytic polypeptide)
- Cdk6 (cyclin dependent kinase 6)
